Organism: Homo sapiens
Source: CellMarker 2.0
Tissue: Pancreas
Condition: normal

Marker genes (2):
- ARL13B (ARF like GTPase 13B): experiment (PMID 34239116)
- COL4A1 (collagen type IV alpha 1 chain): experiment (PMID 34239116)

Cell type: Basal cell, Pancreas
Cell Ontology: CL:0000646
Papers: Single-cell-resolved differentiation of human induced pluripotent stem cells into pancreatic duct-like organoids on a microwell chip. Nature biomedical engineering 2021 (PMID 34239116)
